Organism: Mus musculus
Source: Mouse Genome Informatics, Mammalian Phenotype annotations of single-gene genotypes

Genes whose perturbation gives this phenotype (43):
- Chuk (conserved helix-loop-helix ubiquitous kinase): Chuk<tm1Mka>/Chuk<tm1Mka> PMID:10195896
- Rgsc576: Rgsc576/Rgsc576<+>
- Adamtsl2 (ADAMTS-like 2): Adamtsl2<stb>/Adamtsl2<stb> PMID:5713631
- sbse: sbse/sbse
- Asap1 (ArfGAP with SH3 domain, ankyrin repeat and PH domain1): Asap1<Gt(RRS873)Byg>/Asap1<Gt(RRS873)Byg> PMID:31246957
- Papss2 (3'-phosphoadenosine 5'-phosphosulfate synthase 2): Papss2<bm>/Papss2<bm> PMID:5713631
- Sh3pxd2b (SH3 and PX domains 2B): Sh3pxd2b<nee>/Sh3pxd2b<nee> PMID:19669234
- Nppc (natriuretic peptide type C): Nppc<tm1Yog>/Nppc<tm1Yog> PMID:11259675
- ocd (osteochondrodystrophy): ocd/ocd PMID:2013688
- Mmp14 (matrix metallopeptidase 14 (membrane-inserted)): Mmp14<sabe>/Mmp14<sabe>; Mmp14<m1Btlr>/Mmp14<m1Btlr>
- Ptpn11 (protein tyrosine phosphatase, non-receptor type 11): Ptpn11<tm7Bgn>/Ptpn11<tm7Bgn> PMID:19251646; Ptpn11<tm7Bgn>/Ptpn11<+> PMID:19251646
- Efnb1 (ephrin B1): Efnb1<tm1.1Rha>/Efnb1<tm1.1Rha> PMID:12919674
- Lztr1 (leucine-zipper-like transcriptional regulator, 1): Lztr1<tm1a(EUCOMM)Wtsi>/Lztr1<+> PMID:30442762
- Lmna (lamin A): Lmna<Dhe>/Lmna<+> PMID:20376364
- Rgsc803: Rgsc803/Rgsc803<+>
- Raf1 (Raf1 proto-oncogene, serine/threonine kinase): Raf1<tm1.1Bgn>/Raf1<+> PMID:21339642
- frg: frg/frg
- Bmp5 (bone morphogenetic protein 5): Bmp5<cfe-se7J>/Bmp5<cfe-se7J>
- Rpl38 (ribosomal protein L38): Rpl38<Ts>/Rpl38<+>; Rpl38<Ts>/Rpl38<+> PMID:14779008
- Phex (phosphate regulating endopeptidase homolog, X-linked): Phex<Hyp>/Y PMID:1962291; Phex<Hyp>/Phex<Hyp> PMID:1962291
- Sos1 (SOS Ras/Rac guanine nucleotide exchange factor 1): Sos1<tm1.2Rak>/Sos1<tm1.2Rak> PMID:21041952; Sos1<tm1.2Rak>/Sos1<+> PMID:21041952
- Adamts17 (ADAM metallopeptidase with thrombospondin type 1 motif 17): Adamts17<tm1.2Taks>/Adamts17<tm1.2Taks> PMID:31201465
- can (cartilage anomaly): can/can PMID:5548212
- Ddr2 (discoidin domain receptor family, member 2): Ddr2<tm1Kln>/Ddr2<tm1Kln> PMID:17658952
- Crkl (Crk like proto-oncogene, adaptor protein): Crkl<tm1Imo>/Crkl<tm1Imo> PMID:11242111
- Sumf1 (sulfatase modifying factor 1): Sumf1<Gt(RST760)Byg>/Sumf1<Gt(RST760)Byg> PMID:17360554
- Mir140 (microRNA 140): Mir140<tm1.1Tkob>/Mir140<tm1.1Tkob> PMID:21576357; Mir140<em1Asah>/Mir140<em1Asah> PMID:29695789
- Tbx15 (T-box 15): Tbx15<de-H>/Tbx15<de-H> PMID:15728667
- Axin2 (axin 2): Axin2<tm1Wbm>/Axin2<tm1Wbm> PMID:15790973
- Abl1 (Abl proto-oncogene 1, non-receptor tyrosine kinase): Abl1<m1>/Abl1<m1> PMID:2065353; Abl1<tm1Mlg>/Abl1<tm1Mlg> PMID:8700526
- Hmga2 (high mobility group AT-hook 2): Hmga2<em1Sson>/Hmga2<em1Sson> PMID:34878116
- Ids (iduronate 2-sulfatase): Ids<tm1Muen>/Y PMID:16505002
- ur (urogenital): ur/ur PMID:13525591
- Hnrnph2 (heterogeneous nuclear ribonucleoprotein H2): Hnrnph2<em2Jpat>/Y PMID:37463454; Hnrnph2<em1Jpat>/Y PMID:37463454; Hnrnph2<em1Jpat>/Hnrnph2<+> PMID:37463454
- cby (chubby): cby/cby PMID:3571949
- Tnfsf11 (tumor necrosis factor (ligand) superfamily, member 11): Tnfsf11<tm1Ywc>/Tnfsf11<tm1Ywc> PMID:10984520
- Fgfr2 (fibroblast growth factor receptor 2): Fgfr2<tm3.1Lni>/Fgfr2<tm3.1Lni> PMID:12135917; Fgfr2<m1Sgg>/Fgfr2<+> PMID:20503384
- Hc (hemolytic complement): He/He<+>
- Hspg2 (perlecan (heparan sulfate proteoglycan 2)): Hspg2<tm1Rdgr>/Hspg2<tm1Rdgr> PMID:17213231
- Fgfr3 (fibroblast growth factor receptor 3): Fgfr3<tm3.1Cxd>/Fgfr3<tm3.1Cxd> PMID:10587515; Fgfr3<tm3.1Cxd>/Fgfr3<+> PMID:10587515; Fgfr3<tm5.1Cxd>/Fgfr3<+> PMID:11181569; 3 more
- Pfas (phosphoribosylformylglycinamidine synthase (FGAR amidotransferase)): Pfas<Sofa-5J>/Pfas<+> PMID:26234751
- Sostdc1 (sclerostin domain containing 1): Sostdc1<shk>/Sostdc1<shk>
- Gy (gyro deletion region): Gy/Y PMID:1962291

Phenotype: decreased cranium height
decrease in the rostral-caudal distance between the cranial base and the upper domelike portion of the skull
Identifier: MP:0008525
Synonyms: reduced cranium height
Parent terms: is a abnormal cranium size
